Disease: Dysautonomia
Species: Homo sapiens
Database: DisGeNET, all sources
UMLS: C0013363
Class: Disease or Syndrome

Score 0.3 or more (3):
CHRNA3, TPSAB1, P4HTM

Score 0.1 to 0.3 (62):
- TTR (transthyretin)
- PHOX2B (paired like homeobox 2B)
- SNCA (synuclein alpha)
- AAAS (aladin WD repeat nucleoporin)
- LRRK2 (leucine rich repeat kinase 2)
- GLA (galactosidase alpha)
- SCN9A (sodium voltage-gated channel alpha subunit 9)
- TCF4 (transcription factor 4)
- PINK1 (PTEN induced kinase 1)
- ANK2 (ankyrin 2)
- ASCL1 (achaete-scute family bHLH transcription factor 1)
- CALM1 (calmodulin 1)
- CALM2 (calmodulin 2)
- CAV3 (caveolin 3)
- CPT2 (carnitine palmitoyltransferase 2)
- ECE1 (endothelin converting enzyme 1)
- FMR1 (fragile X messenger ribonucleoprotein 1)
- KCNE1 (potassium voltage-gated channel subfamily E regulatory subunit 1)
- KCNH2 (potassium voltage-gated channel subfamily H member 2)
- KCNJ5 (potassium inwardly rectifying channel subfamily J member 5)
- KCNQ1 (potassium voltage-gated channel subfamily Q member 1)
- LIFR (LIF receptor subunit alpha)
- PRKN (parkin RBR E3 ubiquitin protein ligase)
- PODXL (podocalyxin like)
- PRNP (prion protein (Kanno blood group))
- RET (ret proto-oncogene)
- SCN3A (sodium voltage-gated channel alpha subunit 3)
- SCN4B (sodium voltage-gated channel beta subunit 4)
- SCN5A (sodium voltage-gated channel alpha subunit 5)
- SCN10A (sodium voltage-gated channel alpha subunit 10)
- SLC18A2 (solute carrier family 18 member A2)
- SNTA1 (syntrophin alpha 1)
- SOX10 (SRY-box transcription factor 10)
- TSPYL1 (TSPY like 1)
- UCHL1 (ubiquitin C-terminal hydrolase L1)
- USH2A (usherin)
- WFS1 (wolframin ER transmembrane glycoprotein)
- GABBR2 (gamma-aminobutyric acid type B receptor subunit 2)
- NOS1AP (nitric oxide synthase 1 adaptor protein)
- DNAJC6 (DnaJ heat shock protein family (Hsp40) member C6)
- KCNE2 (potassium voltage-gated channel subfamily E regulatory subunit 2)
- AKAP9 (A-kinase anchoring protein 9)
- TRDN (triadin)
- TUBB3 (tubulin beta 3 class III)
- MTHFS (methenyltetrahydrofolate synthetase)
- WDR45 (WD repeat domain 45)
- SCN11A (sodium voltage-gated channel alpha subunit 11)
- PARK7 (Parkinsonism associated deglycase)
- CCT5 (chaperonin containing TCP1 subunit 5)
- FBXO7 (F-box protein 7)
- TXN2 (thioredoxin 2)
- HTRA2 (HtrA serine peptidase 2)
- VPS13C (vacuolar protein sorting 13 homolog C)
- QRICH1 (glutamine rich 1)
- PHIP (PHIP subunit of CUL4-Ring ligase complex)
- VPS11 (VPS11 core subunit of CORVET and HOPS complexes)
- ARID1B (AT-rich interaction domain 1B)
- SLC52A2 (solute carrier family 52 member 2)
- SLC52A3 (solute carrier family 52 member 3)
- BRAT1 (BRCA1 associated ATM activator 1)
- CISD2 (CDGSH iron sulfur domain 2)
- ST20-MTHFS (ST20-MTHFS readthrough)

Score below 0.1, mostly text-mined (83):
MECP2, REN, ANGPT2, VPS51, LMNB1, ATXN3, TPO, ACHE, AGT, AGTR1, ALX3, ANGPT1, AQP4, BDNF, COMT, CSF2, CST3, DBH, ACE, ELK3, EPHB1, FAP, FGF10, GAD1, GAD2,
GCG, GFAP, GLP1R, IGF1, IGHMBP2, IL6, KIF5A, LAMC2, LEP, MAPT, MSMB, NEUROD1, NGF, NGFR, NPPC, PIK3CA, PIK3CB, PIK3CD, PIK3CG, PMP22, MAPK3, PSPN, PSPH, NECTIN1, REG1A,
SGCD, SHBG, SLC6A2, SLC6A3, SMN1, SMN2, SNCB, SNCG, STXBP3, TAC1, ADAM17, TLR2, TM7SF2, ELP1, TP63, NR1I2, SELENBP1, VAPB, ATP6AP2, RIDA, RAMP1, KLF2, SPTLC1, REM1, ATL1,
CCHCR1, RMND1, CASS4, WNK1, EHMT1, BPIFA2, COPD, ZGLP1
